Organism: Homo sapiens
Source: Enrichr library PFOCR Pathways 2023
Set type: genes read from a pathway figure of a published paper
Resource: https://pfocr.wikipathways.org/

Genes (19):
CFHR4, C4A, C5, CFHR5, CD59B, CFHR1, TCN1, C9, C2, C4B, CFHR3, C6, C3, FH, CR1, C7, CD59, FLNB, CFHR2

Gene list: PMC6433978 F2
Study: PMC6433978
